MAP3K1
Homo sapiens, Harmonizome dataset PhosphoSitePlus Substrates of Kinases

mitogen-activated protein kinase kinase kinase 1, E3 ubiquitin protein ligase. The protein encoded by this gene is a serine/threonine kinase and is part of some signal transduction cascades, including the ERK and JNK kinase pathways as well as the NF-kappa-B pathway. The encoded protein is activated by autophosphorylation and requires magnesium as a cofactor in phosphorylating other proteins. This protein has E3 ligase activity conferred by a plant homeodomain (PHD) in its N-terminus and phospho-kinase activity conferred by a kinase domain in its C-terminus. [provided by RefSeq, Mar 2012] (NCBI Entrez Gene Database, 4214)

Link: http://www.ncbi.nlm.nih.gov/gene/4214
Set type: kinase
Association: substrate-kinase associations from low-throughput or high-throughput phosphoproteomics data
Measurement: association by data aggregation

Genes (6):
- MAFA (MAF bZIP transcription factor A)
- MAP2K7 (mitogen-activated protein kinase kinase 7)
- MAP3K1 (mitogen-activated protein kinase kinase kinase 1)
- MAP2K1 (mitogen-activated protein kinase kinase 1)
- STAT3 (signal transducer and activator of transcription 3)
- FADD (Fas associated via death domain)
